Disease: neurofibromatosis 1
Species: Homo sapiens
Database: Rat Genome Database disease ontology annotations
Description: A neurofibromatosis characterized by multiple cafe-au-lait macules, skin fold freckling, neurofibromas, optic gliomas, Lisch nodules or choroidal abnormalities in the eye, or a specific bone abnormality that has material basis in the NF1 gene on chromosome 17q11.2. Bone abnormalities include a distinctive osseous lesion such as sphenoid dysplasia, anterolateral bowing of the tibia, or pseudarthrosis of a long bone.
Identifier: DOID:0111253
Synonyms: molluscum fibrosum; neurofibromatoses type I; neurofibromatosis I; neurofibromatosis type 1; neurofibromatosis type I; NF1
Parent terms: is a neurofibromatosis
Child terms with annotated genes: spinal neurofibromatosis (1)
Evidence codes: EXP inferred from experiment; IAGP association of genotype and phenotype; IEP expression pattern; ISO sequence orthology; ISS sequence or structural similarity

Genes annotated directly (8):
- BGLAP (bone gamma-carboxyglutamate protein): IEP PMID:22120694
- EXT1 (exostosin glycosyltransferase 1): IAGP from ClinVar PMID:10679937
- GABBR1 (gamma-aminobutyric acid type B receptor subunit 1): IAGP from ClinVar PMID:25741868
- NF1 (neurofibromin 1): EXP from CTD PMID:21501659; IAGP from ClinVar; IAGP from OMIM; 156 more
- NOTCH1 (notch receptor 1): IAGP from ClinVar PMID:25741868
- SLC19A3 (solute carrier family 19 member 3): IAGP from ClinVar PMID:23423671
- SPRED1 (sprouty related EVH1 domain containing 1): EXP from CTD PMID:17704776; IAGP from ClinVar PMID:17704776; IAGP from ClinVar PMID:19920235; 1 more
- VEGFA (vascular endothelial growth factor A): IEP PMID:12930297

Genes annotated directly: IAGP from ClinVar (6):
ARID1B, BRPF1, DCAF8, NF2, RORA, TLK2
